PHARC syndrome
Mus musculus, Alliance of Genome Resources disease annotations

A syndrome that is characterized by polyneuropathy, hearing loss, cerebellar ataxia, retinitis pigmentosa and early-onset cataract.

Identifier: DOID:0080181
Synonyms: ABHD12-RELATED CONDITION; ABHD12-RELATED DISORDERS; PHARC; polyneuropathy, hearing loss, ataxia, retinitis pigmentosa, and cataract; polyneuropathy, hearing loss, ataxia, retinitis pigmentosa and cataract (PHARC); polyneyropathy, hearing loss, ataxia, retinitis pigmentosa, and cataract
Parent terms: is a autosomal recessive disease; is a retinitis pigmentosa; is a polyneuropathy; is a syndrome; is a cataract; is a Ataxia
Evidence codes: IEA electronic annotation; TAS traceable author statement

Associated genes (1):
- Abhd12 (abhydrolase domain containing 12): implicated, TAS (Abhd12<tm1Crv>) PMID:23297193 | implicated via orthology, IEA based on ABHD12 (Hsa), abhd12 (Dre)
